# nucleic acid phosphodiester bond hydrolysis (GO:0090305)

Organism: Caenorhabditis elegans
Source: WormEnrichr library GO Biological Process 2018
Set type: genes annotated to a Gene Ontology biological process

Genes (20):
crn-4, lem-3, crn-6, parn-1, cps-6, edc-3, M02B7.2, R02D3.8, nuc-1, rad-50, dcr-1, xpd-1, xpg-1, xpa-1, gen-1, dcap-1, xrn-2, xpb-1, ire-1, eri-1
